Transcription factor: ZNF366 (zinc finger protein 366)
Species: Homo sapiens
Database: ChEA3 tissue library, all tissues
Content: genes co-expressed with the factor in samples of this tissue

Co-expressed genes (300):
CCL17 LIPA CD1B CD1A CD209 MRC1 RUFY4 ALOX15 MMP12 WDFY4 ITGAM CLEC10A ESPNL CD1C CCL22 VASH1 NPR1 SLAMF8 KCNK13 SLC27A3 CD1E SCIMP PTPRE FGD2 FPR3
IGSF6 ARHGAP31 GM2A AL513122.2 CD84 SPN FURIN ITGAX MTO1 ADAMTSL4 CCR5 DCSTAMP KRT8P15 EMILIN2 ADCY7 CRX FGL2 CCR1 P2RX4 NCKAP1L LDHAP5 CSF1R SUCNR1 GALNT12 MAN2B1
TMEM273 PLA2G7 ZNF707 TREM2 ADA2 ERO1A B3GALT1 AKAP5 GPN2 MREG CD226 TMEM44 PLGRKT FGD5 MSR1 RP11-339B9.1 PSTPIP2 TMEM106A SMIM2 IPO7P1 C9orf85 TIFAB AP006285.1 AP006285.2 ACY3
SYTL4 KRT18P35 CLEC4A RPL24P2 SOCS5P2 SYT3 TRPV2 ZNF674 APOL4 NPFFR1 CD86 ABHD17AP1 MARCHF1 HLA-DPA1 SLC51A SPATA7 RPS20P22 SGK3 FFAR4 AP3B2 ASIC4 CXCR2P1 ATP6V1E2 TM4SF19 LIMS1
CMB9-22P13.1 CTB-159G17.3 HLA-DRB3 RSKR SNX29 RGR CTSZ RPL23AP32 INPP5B HSPB1P1 SIGLEC14 TSPAN10 GINS3 HOMER2 DACH1 RP11-425L10.1 GTF2IRD2 RTCB SYK SLC15A3 RP11-692N5.2 CAMK1 YWHAQP5 BAGE2 MCF2L2
ZNF506 OCSTAMP TMEM52B MZT2A DAPK2 FTLP15 SCARF1 PNPLA6 RP11-321C24.4 FHOD1 SLC37A2 RPL18P11 RPL23AP8 CARD9 RP11-648O15.1 KLC3 HLA-DRB1 CD300C TFEC CLIC2 HCAR1 NAGPA CHFR TMEM236 ZNF713
RP11-120K18.3 SLC36A2 ZBTB8B CRPPA CTSB DHRS7B GOLGA8R AC090505.5 ADGRE4P HSCB RP11-941H19.1 SIRPA ARPIN OPRD1 TRIM73 BCL7B BOP1 PPM1M CCL13 RPLP0P2 ATG3 RP3-499B10.3 TEKTIP1 ARHGAP42P5 SRRM4
MILR1 KCNQ1 FCGR2B CTB-159G17.4 RP11-566K19.12 LPCAT2 USHBP1 PLA2G4C ZNF385C MTHFR AC007618.3 GNGT2 SLC26A11 RP4-778K6.1 RASGRP3 EIF3EP2 RP11-347C12.3 SLC49A3 NVL ELOCP33 AC069154.4 LY75 NAGA IDO2 ESRRB
KRT18P26 RP11-192C21.1 CEP112 SLAMF9 RP11-307A17.2 GPT MIOX RP11-36C20.1 SLCO2B1 LRMDA CREBL2 OLA1P2 AC005786.3 MTHFD1L CH25H EVL ZSCAN20 RP11-2I17.1 FUOM ITM2A GEMIN6 EMC3-AS1 INGX AC012454.4 F13A1
SLU7 RPL7AP33 CGAS VENTXP4 AFG1L RPS4XP9 ARHGEF15 CSF2RA NR1I3 HLA-DPB1 CCT5P2 AP4S1 FICD TCF23 ZBTB25 CTC-281F24.3 RP11-15G8.1 FSAF1 SEMA4F NCF2 ITPRIPL1 SAG IL10RA GPALPP1 CISH
RPL3P4 C22orf42 CLEC4G C2orf92 KCNG4 LRRC56 PPT1 TMEM266 AC005154.7 LINGO1 AC005176.2 RPSAP73 CD68 NCMAP ACOT13 RASGEF1B MR1 ARRB1 BNIP3P28 CTD-2245F17.3 ADGRD2 NAIP MAN1C1 RP5-878I13.1 BRWD3
ZNF611 HAGH RASSF4 RPL7AP57 PTGES3L RPS26P43 CIITA TUBAP2 VENTX RP5-827C21.1 CD4 ZNF583 ZNF101 LACTB CTB-63M22.1 BCL2L2-PABPN1 FAM221A CCM2L CAMK1D SHC1P2 AC016739.2 NOX4 PKD2L2 PLCB2 CHST11
